# apoptotic DNA fragmentation

Organism: Dictyostelium discoideum
Source: Gene Ontology annotations
Aspect: biological process
Evidence codes: IBA biological aspect of ancestor

The cleavage of DNA during apoptosis, which usually occurs in two stages: cleavage into fragments of about 50 kbp followed by cleavage between nucleosomes to yield 200 bp fragments.

Genes annotated directly: involved in, IBA (11):
- DDB_G0267616 (hypothetical protein)
- DDB_G0270642 (hypothetical protein)
- DDB_G0270644 (hypothetical protein)
- DDB_G0270850 (hypothetical protein)
- DDB_G0270958 (hypothetical protein)
- DDB_G0289221 (deoxyribonuclease II family protein)
- DDB_G0289407 (deoxyribonuclease II family protein)
- DDB_G0290837 (hypothetical protein)
- DDB_G0291033 (hypothetical protein)
- DDB_G0295749 (deoxyribonuclease II family protein)
- dnase2 (deoxyribonuclease II)

Identifier: GO:0006309
Synonyms: DNA catabolic process during apoptosis; DNA catabolism during apoptosis; DNA fragmentation involved in apoptotic nuclear change; endonucleolytic DNA catabolic process involved in apoptosis
Parent terms: is a DNA catabolic process; part of apoptotic nuclear changes
